# negative regulation of protein secretion

Organism: Pseudomonas aeruginosa PAO1
Source: Gene Ontology annotations
Aspect: biological process
Evidence codes: IEA electronic annotation; IMP mutant phenotype

Any process that stops, prevents, or reduces the frequency, rate or extent of the controlled release of a protein from a cell.

Genes annotated directly (12):
- exsA (exoenzyme S transcriptional regulator ExsA): involved in, IMP PMID:1655713
- exsD (hypothetical protein): involved in, IMP PMID:12421316
- mexR (multidrug resistance operon repressor MexR): involved in, IMP PMID:8878574
- mexT (transcriptional regulator MexT): involved in, IMP PMID:21075931
- PA1699 (hypothetical protein): involved in, IMP PMID:17237176
- PA1711 (hypothetical protein): involved in, IMP PMID:15911752
- PA2491 (oxidoreductase): involved in, IMP PMID:21075931
- pcrD (type III secretory apparatus protein PcrD): involved in, IMP PMID:11095918
- pcrG (type III secretion regulator): involved in, IMP PMID:15619427
- popN (type III secretion outer membrane protein PopN): involved in, IMP PMID:15619427; IEA
- pppA (serine/threonine phosphatase): involved in, IMP PMID:17558395
- ptrA (repressor PtrA): involved in, IMP PMID:15469505

Identifier: GO:0050709
Synonyms: down regulation of protein secretion; down-regulation of protein secretion; downregulation of protein secretion
Parent terms: is a regulation of protein secretion; is a negative regulation of protein transport; is a negative regulation of secretion by cell
Regulates: negatively regulates protein secretion
